Gene set: ddr2
Organism: Homo sapiens
Source: Harmonizome dataset GeneRIF Biological Term Annotations
Set type: biological term
Association: gene-biological term associations from literature-supported statements describing functions of genes
Measurement: association by literature curation
discoidin domain receptor tyrosine kinase 2. Receptor tyrosine kinases (RTKs) play a key role in the communication of cells with their microenvironment. These molecules are involved in the regulation of cell growth, differentiation, and metabolism. In several cases the biochemical mechanism by which RTKs transduce signals across the membrane has been shown to be ligand induced receptor oligomerization and subsequent intracellular phosphorylation. This autophosphorylation leads to phosphorylation of cytosolic targets as well as association with other molecules, which are involved in pleiotropic effects of signal transduction. RTKs have a tripartite structure with extracellular, transmembrane, and cytoplasmic regions. This gene encodes a member of a novel subclass of RTKs and contains a distinct extracellular region encompassing a factor VIII-like domain. Alternative splicing in the 5' UTR results in multiple transcript variants encoding the same protein. [provided by RefSeq, Jul 2008] (NCBI Entrez Gene Database, 4921)

Genes (16):
DDR2, DDR1, MMP2, SYT1, MAPK1, MAPK3, SNAI1, PTPN11, MAPK14, RUNX2, SHC1, JAK2, ATF4, NF1, COL10A1, MMP1
